regulation of presynaptic membrane potential
Macaca mulatta, Gene Ontology annotations

Any process that modulates the potential difference across a presynaptic membrane.

Identifier: GO:0099505
Synonyms: regulation of pre-synaptic membrane potential
Parent terms: is a regulation of membrane potential
Aspect: biological process
Evidence codes: IEA electronic annotation

Genes annotated directly: involved in, IEA (6):
- KCNJ8 (potassium inwardly rectifying channel subfamily J member 8)
- GRIK5 (glutamate ionotropic receptor kainate type subunit 5)
- GRIK4 (glutamate ionotropic receptor kainate type subunit 4)
- KCNJ9 (potassium inwardly rectifying channel subfamily J member 9)
- KCNJ11 (potassium inwardly rectifying channel subfamily J member 11)
- CASR (calcium sensing receptor)
